# Glutamine iModulon

Organism: Escherichia coli K-12 MG1655
Source: iModulonDB, dataset modulome
Method: independent component analysis of an RNA expression compendium
Expression variance explained: 0.22%

Member genes:
- glnQ (b0809): L-glutamine ABC transporter ATP binding subunit [Amino acid transport and metabolism]
- glnP (b0810): L-glutamine ABC transporter membrane subunit [Inorganic ion transport and metabolism]
- glnH (b0811): L-glutamine ABC transporter periplasmic binding protein [Amino acid transport and metabolism]
- asnA (b3744): asparagine synthetase A [Nucleotide transport and metabolism]
- glnL (b3869): sensory histidine kinase NtrB [Nucleotide transport and metabolism]
- glnA (b3870): glutamine synthetase [Nucleotide transport and metabolism]

Regulator: NtrC
Function: Glutamine transport and synthesis
Category: Nitrogen Metabolism
Overlap with the known regulon: precision 83%, recall 29%
